Gene group: SPANX family
Species: Homo sapiens
Database: HGNC gene groups
Description: References: PMID:14973187.
Identifier: HGNC group 1834

Members (10):
- SPANXA1 (sperm protein associated with the nucleus, X-linked, family member A1)
- SPANXA2 (SPANX family member A2)
- SPANXB1 (SPANX family member B1)
- SPANXC (SPANX family member C)
- SPANXD (SPANX family member D)
- SPANXN1 (SPANX family member N1)
- SPANXN2 (SPANX family member N2)
- SPANXN3 (SPANX family member N3)
- SPANXN4 (SPANX family member N4)
- SPANXN5 (SPANX family member N5)
